Organism: Homo sapiens
Source: Enrichr library Rummagene signatures
Set type: gene sets mined from supplementary tables of open-access papers
Resource: https://rummagene.com/

Labelled down (15):
ACSL6, POMK, NTPCR, DNAH1, LAMB2, FKBP11, CRYBA1, IGDCC4, PKN3, PLA2G4C, ZCCHC3, CD248, PSMG1, GTF2H4, KCNN4

Gene list: PMC6627005-mmc2.xlsx-BM FL Down 2-Unnamed 0
Study: PMC6627005
